GO term: proteasome core complex
Species: Bos taurus
Database: Gene Ontology annotations
Description: A multisubunit barrel shaped endoprotease complex, which is the core of the proteasome complex.
Identifier: GO:0005839
Synonyms: macropain
Parent terms: is a intracellular protein-containing complex; is a catalytic complex; part of proteasome complex
Child terms with annotated genes: proteasome core complex, alpha-subunit complex (9); proteasome core complex, beta-subunit complex (10)
Aspect: cellular component
Evidence codes: IBA biological aspect of ancestor; IEA electronic annotation; ISS sequence or structural similarity

Genes annotated directly (4):
- PSMB1 (proteasome 20S subunit beta 1): part of, IEA; IBA; ISS
- A0A3Q1LX83: part of, IEA
- PSMB11 (proteasome subunit beta 11): part of, IEA
- PSMA8 (proteasome 20S subunit alpha 8): part of, IEA

Genes annotated directly: part of, IEA; ISS (16):
PSMA5 PSMB6 PSMB7 PSMA1 PSMB9 PSMB2 PSMA7 PSMB8 PSMA4 PSMA6 PSMB4 PSMB5 PSMA2 PSMB10 PSMA3 PSMB3
